Curated Gene Ontology annotations of one organism
Evidence codes: ISS sequence or structural similarity

plasma membrane (cellular component, GO:0005886)
- MSP2 (Merozoite surface protein 2): located in, ISS

Organism: Plasmodium falciparum Mad71/Papua New Guinea
